negative regulation of syncytium formation by plasma membrane fusion
Sus scrofa, Gene Ontology annotations

Any process that decreases the frequency, rate or extent of the formation of a syncytium, a mass of cytoplasm containing several nuclei enclosed within a single plasma membrane, by the fusion of the plasma membranes of two or more individual cells.

Identifier: GO:0034242
Parent terms: is a negative regulation of cellular component organization; is a regulation of syncytium formation by plasma membrane fusion
Regulates: negatively regulates syncytium formation by cell-cell fusion
Child terms with annotated genes: negative regulation of myoblast fusion (1)
Aspect: biological process
Evidence codes: IEA electronic annotation

Genes annotated directly (1):
- RAPGEF3 (Rap guanine nucleotide exchange factor 3): involved in, IEA

Further genes annotated to more specific terms (1):
- CFLAR (CASP8 and FADD like apoptosis regulator)
